Relations of Homo sapiens ALDOC in curated interaction databases, through Pathway Commons

ALDOC interacts with ACO2 (BioGRID) [PMID 26344197]; ACTN4 (BioGRID) [PMID 26344197]; ADI1 (BioGRID) [PMID 26344197]; AGR2 (BioGRID) [PMID 30575818]; AGRN (BioGRID) [PMID 29872149]; ALDOA (IntAct/BioGRID) [PMID 22863883, 22939629, 25416956, 25910212, 26186194, 26344197 and 6 more]; ALDOB (BioGRID) [PMID 33961781]; ANKS1A (BioGRID) [PMID 32296183]; ARHGAP17 (BioGRID) [PMID 26344197]; ARHGDIA (BioGRID) [PMID 26344197]; ATP6V1E1 (BioGRID) [PMID 11399750]; BAG3 (BioGRID) [PMID 23824909]; BAP1 (BioGRID) [PMID 35446349]; BIRC3 (BioGRID) [PMID 30948266]; BLMH (BioGRID) [PMID 26344197]; BMI1 (IntAct) [PMID 34316702]; CCNF (BioGRID) [PMID 36114006]; CDC34 (BioGRID) [PMID 29564676]; CDK2 (BioGRID) [PMID 26344197]; CDKN2A (IntAct) [PMID 34591642]; CFTR (IntAct) [PMID 29924966, 35156780, 36012204]; CKB (BioGRID) [PMID 26344197]; CKMT1A (BioGRID) [PMID 26344197]; CKMT1B (BioGRID) [PMID 26344197]; CKMT2 (BioGRID) [PMID 26344197].
ALDOC interacts with COPS5 (IntAct/BioGRID) [PMID 21145461]; CRYZ (BioGRID) [PMID 31536960]; CUL4A (BioGRID) [PMID 32235678]; CYLD (BioGRID) [PMID 31067453]; DLD (BioGRID) [PMID 26344197]; DUT (BioGRID) [PMID 26344197]; ECT2 (BioGRID) [PMID 31586073]; EPHA8 (IntAct/BioGRID) [PMID 35384245]; ERBB2 (IntAct/BioGRID) [PMID 31980649]; ETFA (BioGRID) [PMID 31536960]; EWSR1 (BioGRID) [PMID 24999758]; FABP5 (BioGRID) [PMID 26344197]; FAF1 (BioGRID) [PMID 28443643]; FAHD1 (BioGRID) [PMID 26344197]; FH (BioGRID) [PMID 26344197]; FKBP2 (BioGRID) [PMID 26344197]; FKBP7 (BioGRID) [PMID 26344197]; FMR1 (IntAct/BioGRID) [PMID 21653829]; GABARAPL1 (IntAct) [PMID 20562859]; GLO1 (BioGRID) [PMID 26344197]; GLOD4 (BioGRID) [PMID 26344197]; GNL1 (BioGRID) [PMID 22863883]; GPD1L (BioGRID) [PMID 26344197]; GPX4 (BioGRID) [PMID 26344197]; HCFC1 (BioGRID) [PMID 26344197].
ALDOC interacts with HECW2 (BioGRID) [PMID 24163370]; HEXIM1 (BioGRID) [PMID 29845934]; HNF4A (BIND) [PMID 14988562]; HSD17B10 (BioGRID) [PMID 26344197]; HSPA1A (BioGRID) [PMID 22863883]; HSPA1B (BioGRID) [PMID 22863883]; HSPA7 (BioGRID) [PMID 22863883]; HTT (IntAct) [PMID 17500595]; IMPA2 (BioGRID) [PMID 26344197]; ISYNA1 (BioGRID) [PMID 26344197]; LDHA (BioGRID) [PMID 35831314]; LDHB (BioGRID) [PMID 35831314]; LMAN1 (BioGRID) [PMID 26344197]; LNX1 (IntAct/BioGRID) [PMID 25416956, 32296183]; LOXL2 (BioGRID) [PMID 31409639]; MAP1B (BioGRID) [PMID 35777956]; MAP2K3 (IntAct/BioGRID) [PMID 21988832]; MAPT (IntAct) [PMID 35063084]; MARS2 (BioGRID) [PMID 26344197]; MCM2 (BioGRID) [PMID 25963833]; MOV10 (BioGRID) [PMID 22658674]; MYH7B (BioGRID) [PMID 26344197]; NAA40 (BioGRID) [PMID 33916271]; NDUFS4 (BioGRID) [PMID 26344197]; NEK4 (IntAct/BioGRID) [PMID 25798074].
ALDOC interacts with NHLRC2 (BioGRID) [PMID 30397336]; NSFL1C (BioGRID) [PMID 22863883]; NTRK1 (BioGRID) [PMID 25921289]; NXF1 (BioGRID) [PMID 22658674]; OLA1 (BioGRID) [PMID 22939629]; PEBP1 (IntAct/BioGRID) [PMID 31980649]; PGAM1 (BioGRID) [PMID 26344197]; PGAM2 (BioGRID) [PMID 26344197]; PGK1 (BioGRID) [PMID 26344197]; PGK2 (BioGRID) [PMID 26344197]; PJA2 (BioGRID) [PMID 35918402]; PKM (IntAct) [PMID 24606918]; PLD2 (HPRD) [PMID 11876650]; PPIB (BioGRID) [PMID 26344197]; PRDX5 (BioGRID) [PMID 26344197]; PREP (BioGRID) [PMID 26344197]; RAE1 (BioGRID) [PMID 26344197]; S100A9 (IntAct) [PMID 28152021]; SAR1B (BioGRID) [PMID 35271311]; SF1 (BioGRID) [PMID 26344197]; SHMT2 (BioGRID) [PMID 22658674]; SHOC2 (IntAct/BioGRID) [PMID 31980649]; SMAD4 (BioGRID) [PMID 26344197]; SOD2 (BioGRID) [PMID 26344197]; SQLE (IntAct/BioGRID) [PMID 21988832].
ALDOC interacts with STXBP1 (BioGRID) [PMID 26344197]; TAF1 (BIND) [PMID 12808131]; TAGLN (BioGRID) [PMID 26344197]; TAGLN2 (BioGRID) [PMID 26344197]; TENT5C (BioGRID) [PMID 32963011]; TEX101 (IntAct/BioGRID) [PMID 30097533]; TRAP1 (BioGRID) [PMID 26344197]; TRIM67 (BioGRID) [PMID 36215168]; TXNDC5 (BioGRID) [PMID 22863883]; UBC (BioGRID) [PMID 16196087]; UMPS (BioGRID) [PMID 26344197]; VIRMA (BioGRID) [PMID 29507755]; WDFY1 (BioGRID) [PMID 26344197]; ZRANB1 (BioGRID) [PMID 35944360].